# vesicle transport along actin filament (GO:0030050)

Organism: Homo sapiens
Source: miEAA, GO Annotations indirect mature

microRNAs (514):
hsa-let-7a-5p, hsa-let-7b-5p, hsa-let-7c-5p, hsa-let-7d-5p, hsa-let-7e-5p, hsa-let-7f-5p, hsa-let-7g-5p, hsa-let-7i-5p, hsa-miR-1-3p, hsa-miR-103a-3p, hsa-miR-106a-5p, hsa-miR-106b-5p, hsa-miR-1178-3p, hsa-miR-1180-5p, hsa-miR-1193, hsa-miR-1224-3p, hsa-miR-1226-3p, hsa-miR-1228-3p, hsa-miR-1229-3p, hsa-miR-1234-3p, hsa-miR-1237-3p, hsa-miR-124-3p, hsa-miR-1245a, hsa-miR-1248, hsa-miR-1252-3p,
hsa-miR-1256, hsa-miR-125b-5p, hsa-miR-1260b, hsa-miR-1264, hsa-miR-1277-5p, hsa-miR-128-3p, hsa-miR-1283, hsa-miR-1286, hsa-miR-1287-5p, hsa-miR-1289, hsa-miR-1295b-5p, hsa-miR-1303, hsa-miR-1304-3p, hsa-miR-1306-5p, hsa-miR-1307-3p, hsa-miR-130a-3p, hsa-miR-130b-3p, hsa-miR-137-3p, hsa-miR-140-3p, hsa-miR-140-5p, hsa-miR-141-5p, hsa-miR-142-3p, hsa-miR-142-5p, hsa-miR-143-3p, hsa-miR-143-5p,
hsa-miR-144-3p, hsa-miR-145-3p, hsa-miR-145-5p, hsa-miR-1468-3p, hsa-miR-146a-3p, hsa-miR-146a-5p, hsa-miR-146b-5p, hsa-miR-1470, hsa-miR-148a-3p, hsa-miR-148b-3p, hsa-miR-150-5p, hsa-miR-152-3p, hsa-miR-1538, hsa-miR-155-3p, hsa-miR-155-5p, hsa-miR-15a-5p, hsa-miR-15b-5p, hsa-miR-16-5p, hsa-miR-17-5p, hsa-miR-181a-2-3p, hsa-miR-181b-5p, hsa-miR-182-5p, hsa-miR-185-5p, hsa-miR-186-3p, hsa-miR-186-5p,
hsa-miR-18a-3p, hsa-miR-190a-3p, hsa-miR-1912-3p, hsa-miR-1913, hsa-miR-1914-5p, hsa-miR-1915-3p, hsa-miR-192-3p, hsa-miR-193a-3p, hsa-miR-193b-3p, hsa-miR-193b-5p, hsa-miR-195-5p, hsa-miR-197-3p, hsa-miR-19a-3p, hsa-miR-19b-3p, hsa-miR-202-3p, hsa-miR-204-3p, hsa-miR-204-5p, hsa-miR-20a-5p, hsa-miR-20b-5p, hsa-miR-211-3p, hsa-miR-211-5p, hsa-miR-2110, hsa-miR-2115-5p, hsa-miR-2116-3p, hsa-miR-212-5p,
hsa-miR-216a-3p, hsa-miR-218-5p, hsa-miR-219b-3p, hsa-miR-22-3p, hsa-miR-223-3p, hsa-miR-223-5p, hsa-miR-2276-3p, hsa-miR-2355-3p, hsa-miR-2355-5p, hsa-miR-2392, hsa-miR-23a-3p, hsa-miR-23b-3p, hsa-miR-25-3p, hsa-miR-2681-5p, hsa-miR-26a-5p, hsa-miR-27a-3p, hsa-miR-27b-3p, hsa-miR-296-3p, hsa-miR-297, hsa-miR-301a-3p, hsa-miR-301a-5p, hsa-miR-301b-3p, hsa-miR-301b-5p, hsa-miR-302a-3p, hsa-miR-302b-3p,
hsa-miR-302c-3p, hsa-miR-302c-5p, hsa-miR-302d-3p, hsa-miR-302e, hsa-miR-30b-5p, hsa-miR-31-5p, hsa-miR-3120-3p, hsa-miR-3121-3p, hsa-miR-3123, hsa-miR-3124-3p, hsa-miR-3125, hsa-miR-3128, hsa-miR-3135b, hsa-miR-3140-5p, hsa-miR-3144-5p, hsa-miR-3150a-3p, hsa-miR-3150b-3p, hsa-miR-3159, hsa-miR-3169, hsa-miR-3170, hsa-miR-3179, hsa-miR-3187-3p, hsa-miR-3189-3p, hsa-miR-3191-3p, hsa-miR-3191-5p,
hsa-miR-3198, hsa-miR-32-5p, hsa-miR-3202, hsa-miR-320a-3p, hsa-miR-323a-3p, hsa-miR-324-3p, hsa-miR-324-5p, hsa-miR-329-3p, hsa-miR-329-5p, hsa-miR-335-5p, hsa-miR-339-5p, hsa-miR-345-3p, hsa-miR-34a-5p, hsa-miR-3529-5p, hsa-miR-3606-3p, hsa-miR-3609, hsa-miR-3616-5p, hsa-miR-362-3p, hsa-miR-3622a-3p, hsa-miR-3622b-3p, hsa-miR-363-3p, hsa-miR-3646, hsa-miR-3650, hsa-miR-3662, hsa-miR-3663-5p,
hsa-miR-3665, hsa-miR-3666, hsa-miR-3667-3p, hsa-miR-3668, hsa-miR-367-3p, hsa-miR-3681-3p, hsa-miR-3692-3p, hsa-miR-3692-5p, hsa-miR-372-3p, hsa-miR-373-3p, hsa-miR-374a-5p, hsa-miR-376c-3p, hsa-miR-378a-5p, hsa-miR-379-5p, hsa-miR-382-3p, hsa-miR-383-5p, hsa-miR-3916, hsa-miR-3919, hsa-miR-3921, hsa-miR-3934-3p, hsa-miR-3934-5p, hsa-miR-3938, hsa-miR-3944-5p, hsa-miR-424-5p, hsa-miR-4270,
hsa-miR-4273, hsa-miR-4284, hsa-miR-4287, hsa-miR-4294, hsa-miR-4295, hsa-miR-4303, hsa-miR-4309, hsa-miR-4325, hsa-miR-4421, hsa-miR-4435, hsa-miR-4438, hsa-miR-4441, hsa-miR-4444, hsa-miR-4448, hsa-miR-4451, hsa-miR-4455, hsa-miR-4458, hsa-miR-4469, hsa-miR-4495, hsa-miR-4496, hsa-miR-4500, hsa-miR-450a-2-3p, hsa-miR-4524a-3p, hsa-miR-4524a-5p, hsa-miR-4524b-5p,
hsa-miR-4528, hsa-miR-454-3p, hsa-miR-4638-5p, hsa-miR-4645-3p, hsa-miR-4646-5p, hsa-miR-4650-3p, hsa-miR-4652-5p, hsa-miR-4653-5p, hsa-miR-4667-3p, hsa-miR-4668-5p, hsa-miR-4677-5p, hsa-miR-4678, hsa-miR-4680-3p, hsa-miR-4682, hsa-miR-4685-3p, hsa-miR-4691-5p, hsa-miR-4697-3p, hsa-miR-4698, hsa-miR-4701-5p, hsa-miR-4703-3p, hsa-miR-4707-3p, hsa-miR-4713-5p, hsa-miR-4716-5p, hsa-miR-4719, hsa-miR-4720-5p,
hsa-miR-4722-5p, hsa-miR-4726-3p, hsa-miR-4731-3p, hsa-miR-4731-5p, hsa-miR-4733-3p, hsa-miR-4733-5p, hsa-miR-4735-5p, hsa-miR-4740-5p, hsa-miR-4745-3p, hsa-miR-4747-5p, hsa-miR-4750-3p, hsa-miR-4755-3p, hsa-miR-4755-5p, hsa-miR-4757-5p, hsa-miR-4762-3p, hsa-miR-4766-5p, hsa-miR-4775, hsa-miR-4776-3p, hsa-miR-4781-3p, hsa-miR-4784, hsa-miR-4795-5p, hsa-miR-4799-3p, hsa-miR-4801, hsa-miR-484, hsa-miR-490-3p,
hsa-miR-495-3p, hsa-miR-497-5p, hsa-miR-498-5p, hsa-miR-499a-3p, hsa-miR-499b-3p, hsa-miR-5006-3p, hsa-miR-500a-3p, hsa-miR-500a-5p, hsa-miR-5011-5p, hsa-miR-503-5p, hsa-miR-505-3p, hsa-miR-507, hsa-miR-508-5p, hsa-miR-5088-3p, hsa-miR-5089-5p, hsa-miR-511-3p, hsa-miR-512-3p, hsa-miR-513a-3p, hsa-miR-513c-3p, hsa-miR-515-5p, hsa-miR-5193, hsa-miR-5195-5p, hsa-miR-5196-5p, hsa-miR-519a-3p, hsa-miR-519b-3p,
hsa-miR-519c-3p, hsa-miR-519d-3p, hsa-miR-519d-5p, hsa-miR-519e-5p, hsa-miR-520a-3p, hsa-miR-520b-3p, hsa-miR-520c-3p, hsa-miR-520d-3p, hsa-miR-520d-5p, hsa-miR-520e-3p, hsa-miR-520f-3p, hsa-miR-520g-3p, hsa-miR-520h, hsa-miR-524-5p, hsa-miR-526b-3p, hsa-miR-532-3p, hsa-miR-545-3p, hsa-miR-548a-5p, hsa-miR-548ab, hsa-miR-548ac, hsa-miR-548ad-5p, hsa-miR-548ae-3p, hsa-miR-548ae-5p, hsa-miR-548ah-3p, hsa-miR-548ah-5p,
hsa-miR-548aj-3p, hsa-miR-548aj-5p, hsa-miR-548ak, hsa-miR-548am-3p, hsa-miR-548am-5p, hsa-miR-548ap-5p, hsa-miR-548aq-3p, hsa-miR-548aq-5p, hsa-miR-548ar-5p, hsa-miR-548as-5p, hsa-miR-548at-5p, hsa-miR-548au-5p, hsa-miR-548av-5p, hsa-miR-548aw, hsa-miR-548ay-5p, hsa-miR-548az-5p, hsa-miR-548b-5p, hsa-miR-548bb-3p, hsa-miR-548bb-5p, hsa-miR-548c-3p, hsa-miR-548c-5p, hsa-miR-548d-3p, hsa-miR-548d-5p, hsa-miR-548e-5p, hsa-miR-548f-5p,
hsa-miR-548g-5p, hsa-miR-548h-3p, hsa-miR-548h-5p, hsa-miR-548i, hsa-miR-548j-3p, hsa-miR-548j-5p, hsa-miR-548k, hsa-miR-548l, hsa-miR-548n, hsa-miR-548o-5p, hsa-miR-548p, hsa-miR-548s, hsa-miR-548t-5p, hsa-miR-548w, hsa-miR-548x-3p, hsa-miR-548x-5p, hsa-miR-548y, hsa-miR-548z, hsa-miR-552-3p, hsa-miR-552-5p, hsa-miR-557, hsa-miR-5571-5p, hsa-miR-5584-5p, hsa-miR-5588-5p, hsa-miR-5589-3p,
hsa-miR-5589-5p, hsa-miR-559, hsa-miR-5590-3p, hsa-miR-561-3p, hsa-miR-567, hsa-miR-5681b, hsa-miR-5683, hsa-miR-5688, hsa-miR-5694, hsa-miR-5695, hsa-miR-5699-3p, hsa-miR-570-3p, hsa-miR-5702, hsa-miR-573, hsa-miR-574-5p, hsa-miR-582-3p, hsa-miR-586, hsa-miR-587, hsa-miR-588, hsa-miR-590-3p, hsa-miR-592, hsa-miR-593-3p, hsa-miR-595, hsa-miR-597-5p, hsa-miR-605-5p,
hsa-miR-6071, hsa-miR-609, hsa-miR-6131, hsa-miR-615-3p, hsa-miR-619-5p, hsa-miR-622, hsa-miR-623, hsa-miR-626, hsa-miR-627-3p, hsa-miR-629-3p, hsa-miR-636, hsa-miR-642a-3p, hsa-miR-642a-5p, hsa-miR-642b-3p, hsa-miR-645, hsa-miR-646, hsa-miR-649, hsa-miR-6504-3p, hsa-miR-6506-5p, hsa-miR-6509-3p, hsa-miR-651-5p, hsa-miR-6511a-3p, hsa-miR-6511b-3p, hsa-miR-6512-3p, hsa-miR-652-3p,
hsa-miR-654-3p, hsa-miR-657, hsa-miR-6717-5p, hsa-miR-6720-5p, hsa-miR-6722-5p, hsa-miR-6730-3p, hsa-miR-6734-3p, hsa-miR-6739-3p, hsa-miR-6740-3p, hsa-miR-6741-3p, hsa-miR-6744-3p, hsa-miR-6747-5p, hsa-miR-6748-3p, hsa-miR-6749-3p, hsa-miR-6752-5p, hsa-miR-6754-5p, hsa-miR-6756-3p, hsa-miR-676-3p, hsa-miR-6763-5p, hsa-miR-6764-5p, hsa-miR-6778-3p, hsa-miR-6780b-3p, hsa-miR-6792-3p, hsa-miR-6793-3p, hsa-miR-6804-3p,
hsa-miR-6804-5p, hsa-miR-6807-5p, hsa-miR-6810-5p, hsa-miR-6813-3p, hsa-miR-6817-3p, hsa-miR-6818-3p, hsa-miR-6825-5p, hsa-miR-6828-3p, hsa-miR-6838-5p, hsa-miR-6840-3p, hsa-miR-6842-5p, hsa-miR-6843-3p, hsa-miR-6848-3p, hsa-miR-6849-3p, hsa-miR-6855-5p, hsa-miR-6857-5p, hsa-miR-6859-5p, hsa-miR-6867-3p, hsa-miR-6867-5p, hsa-miR-6868-3p, hsa-miR-6868-5p, hsa-miR-6872-3p, hsa-miR-6873-3p, hsa-miR-6876-3p, hsa-miR-6878-3p,
hsa-miR-6882-3p, hsa-miR-6882-5p, hsa-miR-6884-3p, hsa-miR-6890-3p, hsa-miR-6895-3p, hsa-miR-7-1-3p, hsa-miR-7-2-3p, hsa-miR-7106-5p, hsa-miR-7107-5p, hsa-miR-7110-3p, hsa-miR-7110-5p, hsa-miR-7112-5p, hsa-miR-7114-3p, hsa-miR-7151-3p, hsa-miR-7155-5p, hsa-miR-7156-5p, hsa-miR-744-5p, hsa-miR-765, hsa-miR-766-3p, hsa-miR-769-5p, hsa-miR-7703, hsa-miR-7852-3p, hsa-miR-8053, hsa-miR-8054, hsa-miR-8062,
hsa-miR-8070, hsa-miR-8079, hsa-miR-8485, hsa-miR-873-5p, hsa-miR-877-5p, hsa-miR-9-5p, hsa-miR-924, hsa-miR-92a-3p, hsa-miR-92b-3p, hsa-miR-93-3p, hsa-miR-93-5p, hsa-miR-935, hsa-miR-96-5p, hsa-miR-98-5p
